SHORT STATURE, IDIOPATHIC, X-LINKED
Homo sapiens, DisGeNET, all sources

UMLS: C1845118
Class: Congenital Abnormality

Score 0.3 or more (1):
- SHOX (SHOX homeobox)

Score below 0.1, mostly text-mined (17):
GHR GH1 IGF1 ARX CDX2 IGF1R IGFBP3 JAK2 LEPR PTPN6 CCL2 CCL8 VDR NR0B2 SOCS2 MAGI2 KLHL17
